# ZNF276 (zinc finger protein 276)

Organism: Homo sapiens
Source: ChEA3 tissue library, urinary
Content: genes co-expressed with the factor in samples of this tissue

Co-expressed genes (300):
SEC31B, GGA1, MZF1, GIGYF1, CCNL2, NPIPA1, LUC7L, KCNAB3, TUBGCP6, MATCAP1, MAU2, TSC2, FAM193B, PACS2, TTLL3, CDK10, LENG8, SIN3B, CCDC57, ACAP3, PHYKPL, MAN2C1, GABBR1, BRF1, ANKS3,
SCNN1D, WDR59, TNFRSF25, ADAMTS10, CDRT4, HEXD, CDK5RAP3, CSAD, PI4KAP2, EVL, ADAMTS13, MAPK8IP3, SYNGAP1, PLA2G4B, WDR27, MAMDC4, CYTH2, KLC1, CYP2D6, SFSWAP, NISCH, NEIL1, ABCD4, PPP2R3B, QRICH2,
CDAN1, FHIP2B, ZNF692, CHKB, EGFL8, CROCC, CEP164, ZNF517, ATAT1, RRP7BP, PILRB, RBM6, SH2B1, WASH2P, MUM1, UBAP1L, MYO15B, CAPN10, CLK3, DLG4, ULK1, LMBR1L, RP4-800G7.2, SGSM2, AFG3L1P,
EXD3, YJEFN3, SPPL2B, RP11-974F13.5, ADGRG2, SHC2, GRIPAP1, SNRNP70, YJU2B, DDX51, TMPRSS9, PABPC1L, ZNF266, SLC27A1, MLXIP, SEMA4C, ACIN1, UNK, LCAT, AP000347.2, PKD1, ASPSCR1, C1orf159, OSGEP, UCKL1,
PLEKHG2, APBB3, TJAP1, AKAP8L, BRICD5, ZFTRAF1, FAM229A, QTRT1, DMWD, IQCN, TRAPPC12, WASH6P, TRIM45, DMPK, TAF1C, MGRN1, INTS11, SGSM3, RP11-848G14.5, RP11-347C12.1, CRTC1, RP11-1212A22.4, PLXNA3, CLASRP, NCKAP5L,
MIB2, EBF4, AGER, EME2, TMEM198B, RANBP10, GPR173, TMEM91, NSUN5P1, CENPT, OBSCN, PARP6, CCDC40, KMT5C, CEP95, TSPOAP1, GNB3, ATG4B, LRCH4, RBM5, NAIP, NFKBID, ZACN, B4GALNT4, MLLT6,
CEACAM19, JMJD7-PLA2G4B, RGS12, ZNF444, STAG3L1, CCDC154, TCF25, CLDN15, PTOV1, PCED1A, SMARCD3, GS1-124K5.10, NPAS4, NARF, DPH7, ATXN7L2, FGF17, DENND6B, RHPN1, WDR90, FNBP4, ATG16L2, GTF2IRD1, ARC, CLK2,
NUTM2G, SUGP2, MNT, SYMPK, EP400P1, BAHCC1, ENDOV, ANO8, KCNN1, RP11-793H13.10, PRRT2, ARHGAP33, PNKP, SCX, GLI4, TRMT9B, RTEL1-TNFRSF6B, HOXD10, SPACA6, TYK2, LRP5L, LUC7L3, SAFB2, ADM5, UBALD1,
GTF2IRD2B, PPP1R12C, WDR6, NTN5, CTD-2583A14.11, ZNF335, MIDEAS, PPP6R2, ARHGEF1, RP11-231C14.4, L3MBTL1, SSBP4, AC138969.4, WASH3P, LZTR1, RPL32P3, LPAR2, PABPN1, AC004893.10, EHMT1, SH3GL1P1, MAP2K7, TOP3B, BRAT1, DPH1,
GAK, CRAMP1, AHSA2P, MAP3K12, METTL3, ANKZF1, BICRA, SLC35E2B, ZNF783, GOLGA6L9, RABL2B, IL11RA, GOLGA8A, CBFA2T2, NXF1, ATAD3B, RHOT2, ANKRD13D, ZNF767P, SEPTIN5, ADGRL1, SRPK3, ARHGAP4, IFT140, UNKL,
SEMA6C, PIDD1, CTC-479C5.12, CTD-2521M24.13, NFATC2IP, AKT2, NFATC4, MIER2, HOXD9, MYO15A, APBA3, ASGR1, HDAC10, ANKRD11, KAT2A, E4F1, INTS3, PDZD7, ZFPM1, STAG3L2, FAM156B, RP11-206L10.2, WHRN, KLHDC4, FAM156A,
CDH24, NPHP4, KDM4B, NPIPB11, RNF44, MAGED4B, RBM33, AP1G2, TNK2, LRRC4B, FUS, PLA2G6, AKAP17A, TSPYL2, LOXHD1, DOT1L, VN1R1, STAG3L3, NSUN5P2, NPIPB3, WDR97, MTA1, GTF2IRD2, FAM193A, IZUMO4
